canine
Homo sapiens, Harmonizome dataset Phosphosite Textmining Biological Term Annotations

Set type: biological term
Association: protein-biological term associations by occurrence of biological term in abstracts of publications describing phosphosite on protein
Measurement: association by text-mining

Genes (68):
- ADD1 (adducin 1)
- AKT1 (AKT serine/threonine kinase 1)
- AQP2 (aquaporin 2)
- AQP5 (aquaporin 5)
- ARHGEF2 (Rho/Rac guanine nucleotide exchange factor 2)
- ATP2B2 (ATPase plasma membrane Ca2+ transporting 2)
- ATP5PD (ATP synthase peripheral stalk subunit d)
- ATP7A (ATPase copper transporting alpha)
- BAIAP2 (BAR/IMD domain containing adaptor protein 2)
- BCAM (basal cell adhesion molecule (Lutheran blood group))
- CALD1 (caldesmon 1)
- CANX (calnexin)
- CDK4 (cyclin dependent kinase 4)
- CDK6 (cyclin dependent kinase 6)
- CDKN1B (cyclin dependent kinase inhibitor 1B)
- CFL1 (cofilin 1)
- CLDN16 (claudin 16)
- CTNNB1 (catenin beta 1)
- DNM1 (dynamin 1)
- DYNLT1 (dynein light chain Tctex-type 1)
- EPHA2 (EPH receptor A2)
- EZR (ezrin)
- FXYD1 (FXYD domain containing ion transport regulator 1)
- GIT1 (GIT ArfGAP 1)
- GPSM2 (G protein signaling modulator 2)
- KCNK3 (potassium two pore domain channel subfamily K member 3)
- KCNN4 (potassium calcium-activated channel subfamily N member 4)
- LGALS3 (galectin 3)
- LLGL1 (LLGL scribble cell polarity complex component 1)
- MAPK1 (mitogen-activated protein kinase 1)
- MAPK14 (mitogen-activated protein kinase 14)
- MAPK3 (mitogen-activated protein kinase 3)
- MAPT (microtubule associated protein tau)
- MET (MET proto-oncogene, receptor tyrosine kinase)
- MSN (moesin)
- MYBPC3 (myosin binding protein C3)
- MYL9 (myosin light chain 9)
- NHERF1 (NHERF family PDZ scaffold protein 1)
- OCLN (occludin)
- P2RY1 (purinergic receptor P2Y1)
- PKD2 (polycystin 2, transient receptor potential cation channel)
- PLEKHG5 (pleckstrin homology and RhoGEF domain containing G5)
- PLN (phospholamban)
- PPP1R12A (protein phosphatase 1 regulatory subunit 12A)
- PPP1R14A (protein phosphatase 1 regulatory inhibitor subunit 14A)
- PPP2CA (protein phosphatase 2 catalytic subunit alpha)
- PRKCA (protein kinase C alpha)
- PRKD1 (protein kinase D1)
- PXN (paxillin)
- RAB11FIP2 (RAB11 family interacting protein 2)
- RAB3IP (RAB3A interacting protein)
- RDX (radixin)
- RET (ret proto-oncogene)
- RRAS (RAS related)
- RYR2 (ryanodine receptor 2)
- SCNN1B (sodium channel epithelial 1 subunit beta)
- SLC6A12 (solute carrier family 6 member 12)
- SLC6A6 (solute carrier family 6 member 6)
- SLC9A1 (solute carrier family 9 member A1)
- SPTAN1 (spectrin alpha, non-erythrocytic 1)
- SPTLC1 (serine palmitoyltransferase long chain base subunit 1)
- SRC (SRC proto-oncogene, non-receptor tyrosine kinase)
- STAT1 (signal transducer and activator of transcription 1)
- STAT3 (signal transducer and activator of transcription 3)
- STAT5A (signal transducer and activator of transcription 5A)
- STK24 (serine/threonine kinase 24)
- TTN (titin)
- VIL1 (villin 1)
